Disease: autosomal recessive spinocerebellar ataxia 8
Species: Rattus norvegicus
Database: Rat Genome Database disease ontology annotations
Description: An autosomal recessive cerebellar ataxia characterized by slowly progressive neurodegeneration resulting in gait ataxia and other cerebellar signs, spasticity, secondary musculoskeletal abnormalities, and ocular movement anomalies that has material basis in homozygous or compound heterozygous mutation in SYNE1 on chromosome 6q25.2.
Identifier: DOID:0111618
Synonyms: Arca1; autosomal recessive ataxia, Beauce type; Autosomal Recessive Cerebellar Ataxia Type 1; recessive ataxia of Beauce; SCAR8; SYNE1-related autosomal recessive cerebellar ataxia
Parent terms: is a autosomal recessive cerebellar ataxia
Evidence codes: ISO sequence orthology

Genes annotated directly (3):
- Syne1 (spectrin repeat containing nuclear envelope protein 1): ISO from CTD; ISO from OMIM; ISO from ClinVar PMID:16199547; 1 more
- Palb2 (partner and localizer of BRCA2): ISO from ClinVar PMID:24556926
- Ndufv1 (NADH:ubiquinone oxidoreductase core subunit V1): ISO from ClinVar PMID:10080174
